Organism: Candida tropicalis MYA-3404
Source: Gene Ontology annotations
Aspect: biological process
Evidence codes: IEA electronic annotation

Genes annotated directly: acts upstream of or within, IEA (5):
- CTRG_01044 (nicotinamide-nucleotide adenylyltransferase)
- CTRG_01244 (glutamine-dependent NAD(+) synthetase)
- CTRG_03162 (kynureninase)
- CTRG_03983 (nicotinate-nucleotide diphosphorylase (carboxylating))
- NPT1 (nicotinate phosphoribosyltransferase)

GO term: NAD+ biosynthetic process
The chemical reactions and pathways resulting in the formation of nicotinamide adenine dinucleotide (NAD+), a coenzyme that interconverts with its reduced form, NADH, in many redox and catabolic reactions. NAD+ is derived from various sources including vitamin B3.
Identifier: GO:0009435
Synonyms: NAD (oxidized) biosynthesis; NAD (oxidized) biosynthetic process; NAD (reduced) biosynthesis; NAD (reduced) biosynthetic process; NAD anabolism; NAD biosynthesis
Parent terms: is a purine nucleotide biosynthetic process; is a nicotinamide nucleotide biosynthetic process; is a NAD+ metabolic process
